Gonadal Dysgenesis
Homo sapiens, Harmonizome dataset DisGeNET Gene-Disease Associations

A hypogonadism that is characterized by a progressive loss of germ cells on the developing gonads of an embryo. (Human Disease Ontology, DOID_14447)

Link: https://www.disgenet.org/browser/0/1/0/C0685837
Set type: disease
Association: gene-disease associations curated from genetic association studies
Measurement: genetic association by data aggregation from genome-wide association and other genetic association studies

Genes (103):
- AMH (anti-Mullerian hormone)
- APOD (apolipoprotein D)
- AR (androgen receptor)
- BCL10 (BCL10 immune signaling adaptor)
- BCL2L11 (BCL2 like 11)
- BMP15 (bone morphogenetic protein 15)
- CAT (catalase)
- CBX2 (chromobox 2)
- CD38 (CD38 molecule)
- CHMP1B (charged multivesicular body protein 1B)
- CLDN14 (claudin 14)
- CLPP (caseinolytic mitochondrial matrix peptidase proteolytic subunit)
- CTNNB1 (catenin beta 1)
- CYP21A2 (cytochrome P450 family 21 subfamily A member 2)
- DDX3Y (DEAD-box helicase 3 Y-linked)
- DHH (desert hedgehog signaling molecule)
- DHX37 (DEAH-box helicase 37)
- DMD (dystrophin)
- DMRT1 (doublesex and mab-3 related transcription factor 1)
- DMRT2 (doublesex and mab-3 related transcription factor 2)
- DMRT3 (doublesex and mab-3 related transcription factor 3)
- ENTREP1 (endosomal transmembrane epsin interactor 1)
- ERAL1 (Era like 12S mitochondrial rRNA chaperone 1)
- ERCC2 (ERCC excision repair 2, TFIIH core complex helicase subunit)
- ERCC3 (ERCC excision repair 3, TFIIH core complex helicase subunit)
- F8 (coagulation factor VIII)
- FANCA (FA complementation group A)
- FANCL (FA complementation group L)
- FGF9 (fibroblast growth factor 9)
- FGFR3 (fibroblast growth factor receptor 3)
- FLNB (filamin B)
- FMR1 (fragile X messenger ribonucleoprotein 1)
- FOXL2 (forkhead box L2)
- FSHR (follicle stimulating hormone receptor)
- GAPDH (glyceraldehyde-3-phosphate dehydrogenase)
- GART (phosphoribosylglycinamide formyltransferase, phosphoribosylglycinamide synthetase, phosphoribosylaminoimidazole synthetase)
- GATA4 (GATA binding protein 4)
- GCG (glucagon)
- GDF9 (growth differentiation factor 9)
- GH1 (growth hormone 1)
- GTF2E2 (general transcription factor IIE subunit 2)
- GTF2H5 (general transcription factor IIH subunit 5)
- HARS1 (histidyl-tRNA synthetase 1)
- HARS2 (histidyl-tRNA synthetase 2, mitochondrial)
- HLA-A (major histocompatibility complex, class I, A)
- HSD17B4 (hydroxysteroid 17-beta dehydrogenase 4)
- KDM6A (lysine demethylase 6A)
- KIT (KIT proto-oncogene, receptor tyrosine kinase)
- LARS2 (leucyl-tRNA synthetase 2, mitochondrial)
- LHX9 (LIM homeobox 9)
- MAMLD1 (mastermind like domain containing 1)
- MAP3K1 (mitogen-activated protein kinase kinase kinase 1)
- MPLKIP (M-phase specific PLK1 interacting protein)
- MRPS22 (mitochondrial ribosomal protein S22)
- NIPBL (NIPBL cohesin loading factor)
- NOS2 (nitric oxide synthase 2)
- NR0B1 (nuclear receptor subfamily 0 group B member 1)
- NR5A1 (nuclear receptor subfamily 5 group A member 1)
- NUP107 (nucleoporin 107)
- PAICS (phosphoribosylaminoimidazole carboxylase and phosphoribosylaminoimidazolesuccinocarboxamide synthase)
- PBX1 (PBX homeobox 1)
- PGD (phosphogluconate dehydrogenase)
- PHGDH (phosphoglycerate dehydrogenase)
- POLR3H (RNA polymerase III subunit H)
- PPIG (peptidylprolyl isomerase G)
- PPP2R3C (protein phosphatase 2 regulatory subunit B''gamma)
- PSMC3IP (PSMC3 interacting protein)
- RAC1 (Rac family small GTPase 1)
- RNF113A (ring finger protein 113A)
- RPS2 (ribosomal protein S2)
- RPS4X (ribosomal protein S4 X-linked)
- RXYLT1 (ribitol xylosyltransferase 1)
- SF1 (splicing factor 1)
- SGO2 (shugoshin 2)
- SGSM3 (small G protein signaling modulator 3)
- SHBG (sex hormone binding globulin)
- SHOX (SHOX homeobox)
- SMC1A (structural maintenance of chromosomes 1A)
- SMC3 (structural maintenance of chromosomes 3)
- SOD1 (superoxide dismutase 1)
- SOD2 (superoxide dismutase 2)
- SOX3 (SRY-box transcription factor 3)
- SOX8 (SRY-box transcription factor 8)
- SOX9 (SRY-box transcription factor 9)
- SPIDR (scaffold protein involved in DNA repair)
- SPINT2 (serine peptidase inhibitor, Kunitz type 2)
- SRD5A2 (steroid 5 alpha-reductase 2)
- SRY (sex determining region Y)
- SSRP1 (structure specific recognition protein 1)
- STARD8 (StAR related lipid transfer domain containing 8)
- STK11 (serine/threonine kinase 11)
- TBC1D24 (TBC1 domain family member 24)
- TOE1 (target of EGR1, exonuclease)
- TPO (thyroid peroxidase)
- TSPY1 (testis specific protein Y-linked 1)
- TSPY10 (testis specific protein Y-linked 10)
- TSPY3 (testis specific protein Y-linked 3)
- TWNK (twinkle mtDNA helicase)
- VAMP7 (vesicle associated membrane protein 7)
- WT1 (WT1 transcription factor)
- WWOX (WW domain containing oxidoreductase)
- ZFPM2 (zinc finger protein, FOG family member 2)
- ZFY (zinc finger protein Y-linked)
